GO term: beta-glucuronidase activity
Species: Caenorhabditis elegans
Database: Gene Ontology annotations
Description: Catalysis of the reaction: a beta-D-glucuronoside + H2O = an alcohol + D-glucuronate.
Identifier: GO:0004566
Parent terms: is a glucuronidase activity
Aspect: molecular function
Evidence codes: IBA biological aspect of ancestor; IEA electronic annotation

Genes annotated directly (1):
- Y105E8B.9 (Beta-glucuronidase): enables, IEA; IBA
